Organism: Homo sapiens
Source: Human Reference Atlas ASCT+B tables
Organ: allen brain
References: Siletti, Kimberly et al. 2022. "Transcriptomic diversity of cell types across the adult human brain." bioRxiv. https://doi.org/10.1101/2022.10.12.511898; https://doi.org/10.1101/2022.10.12.511898

Gene markers (3):
LINC02642, LINC02712, P2RY12

Cell type: Mgl_11, allen brain
Located in: brain
